# RNA polymerase II transcription factor binding (GO:0001085)

Organism: Caenorhabditis elegans
Source: WormEnrichr library GO Molecular Function GeneRIF Predicted zscore
Set type: genes predicted for the term from their co-expression with genes already linked to it

Genes (200):
jmjd-2, wnk-1, pig-1, T16G12.6, F12F6.1, cdl-1, mcd-1, pbrm-1, let-526, tyms-1, C35E7.5, C41D11.3, hinf-1, lin-49, lin-35, Y79H2A.3, hcf-1, spt-5, F29G9.1, bet-2, dpy-21, bltp-2, lin-13, gei-4, ergo-1,
sftb-1, sumv-1, ndc-80, cam-1, atm-1, ubr-5, smk-1, gfi-3, cdc-25.2, mis-12, gfl-1, fzy-1, gei-6, emb-5, mcm-7, apr-1, skp-1, hcp-6, edc-4, rnr-1, hsr-9, unc-40, trcs-2, Y67H2A.10, tlk-1,
npp-10, him-1, C01G6.3, coh-1, pcn-1, swsn-4, sdc-1, daf-15, ubq-1, rgr-1, jhdm-1, rcq-5, F16B12.6, tba-1, gon-4, set-2, mes-4, spr-4, cya-1, lin-36, ZK154.5, athp-2, egl-27, cfim-2, C17E4.20,
icp-1, mcm-3, cec-5, sna-3, spr-5, panl-3, cyb-1, hda-1, mcm-10, dsh-2, tim-1, capg-1, F28H6.4, ulp-2, rif-1.1, cyk-4, ctf-18, glel-1, sin-3, pole-1, utx-1, sas-4, lsd-1, mcm-6, ccep-97,
pqn-65, ddx-17, dcap-2, pqn-59, dpy-28, tra-2, mys-1, pis-1, ZK1053.4, chdp-1, rpa-1, cfp-1, lex-1, citk-1, inx-3, isw-1, smc-4, bmk-1, pqe-1, cbp-1, mig-38, nasp-2, srgp-1, capg-2, alg-2,
mep-1, mtm-3, tmem-131, cdk-1, rad-54.L2, lem-3, W05H9.2, div-1, nrde-3, C50F2.2, attf-2, ham-3, zen-4, ani-1, R05D3.8, wdr-5.1, noca-1, paa-1, set-21, efl-1, amx-1, spt-16, F10E9.3, cdh-4, hel-1,
K09E9.3, tbb-1, lin-65, smc-3, melo-1, hira-1, xpo-1, chd-7, ifet-1, cht-1, mcm-4, flh-1, asd-1, aap-1, ppm-1.D, lmn-1, snpc-4, scc-1, patr-1, top-2, tftc-3, brf-1, R11D1.1, npp-21, citk-2,
swan-1, mbk-1, rpb-2, tam-1, prp-8, chd-3, hlh-2, swsn-7, nurf-1, swsn-2.2, htz-1, Y77E11A.7, T24C4.2, ubc-25, R09F10.3, pri-1, sur-2, imb-2, nfi-1, aph-1, F59E12.1, swsn-9, kle-2, apc-1, lag-1
